# mitophagy (GO:0000423)

Organism: Caenorhabditis elegans
Source: WormEnrichr library GO Biological Process GeneRIF Predicted zscore
Set type: genes predicted for the term from their co-expression with genes already linked to it

Genes (200):
aat-5, abts-3, acy-3, adah-1, aldo-1, amph-1, apm-1, arc-1, arrd-25, asb-2, asd-2, asg-2, bam-2, C02B10.3, C15H9.9, C17H11.6, C18D11.1, C24A3.2, C46H11.10, camt-1, cap-1, ccb-1, cdk-14, ceh-18, ceh-20,
cex-2, clip-1, cnb-1, coa-4, cpna-5, cri-3, daf-16, daf-5, deb-1, DH11.5, dmd-7, dmsr-1, dyc-1, efn-2, egal-1, egl-13, egl-44, egl-8, F07H5.4, F09E5.3, F21D12.3, F32B5.6, F32B5.7, F33G12.6, F37A8.5,
F38B2.4, F40A3.6, F43B10.1, F49C12.12, F57A8.1, faxc-2, fbxl-1, fos-1, frm-3, ftt-2, gas-1, gei-15, gmeb-1, gob-1, got-1.2, gpcp-1, gpd-2, gyg-1, H10E21.5, har-1, his-71, hlh-11, hlh-30, hrpa-2, ifbp-1,
iff-2, inx-1, inx-5, isp-1, jph-1, K03A11.5, K05F1.6, K11H12.7, kin-1, kin-2, kin-29, klu-1, kvs-5, ldh-1, lec-3, let-60, let-756, lim-9, lin-1, lron-3, lst-2, M02E1.1, M163.1, mak-2, mef-2,
miz-1, mmad-1, mrps-5, mvk-1, nac-3, ncs-2, ncx-2, ndrr-2, nep-11, nep-21, nep-26, nfki-1, nhr-1, nhr-100, nhr-14, nhr-19, nhr-32, nhr-35, nhr-4, nhr-40, nhr-88, nssp-70, pan-1, pat-4, pde-4,
pes-4, pitp-1, pmpl-1, ppm-2, pptr-1, pqn-53, ptl-1, pyp-1, R02F11.3, ras-1, ras-2, rcan-1, rei-2, rfip-1, rpl-11.2, rpl-23A.1, rpy-1, rsbp-1, rskn-2, saeg-1, sdha-1, sec-61.B, sec-61.G, sek-1, sem-4,
sfxn-5, sir-2.2, slc-25A10, snf-11, soc-2, somi-1, spv-1, sup-1, sup-12, sup-37, T10B10.4, T12A7.2, T13H5.1, T19C3.4, T28D6.4, tax-6, tmem-184, tni-4, tom-1, tpa-1, txt-19, ucr-2.1, ucr-2.2, unc-1, unc-103,
unc-108, unc-36, unc-43, unc-49, unc-83, unc-9, unc-94, unc-96, unc-97, vha-1, vha-10, vha-13, vha-14, vha-17, vha-20, vha-9, W06H8.6, Y15E3A.4, Y22D7AL.10, Y43E12A.2, Y44A6D.3, Y82E9BR.14, ZC190.4, ztf-27, zyx-1
